Organism: Homo sapiens
Source: Enrichr library Pfam Domains 2019
Set type: genes whose proteins contain a domain or belong to a family
Resource: https://pfam.xfam.org/

Genes (12):
- DENND1B (DENN domain containing 1B)
- DENND4C (DENN domain containing 4C)
- DENND2D (DENN domain containing 2D)
- DENND2A (DENN domain containing 2A)
- DENND2C (DENN domain containing 2C)
- DENND5B (DENN domain containing 5B)
- DENND1C (DENN domain containing 1C)
- DENND1A (DENN domain containing 1A)
- DENND4B (DENN domain containing 4B)
- DENND4A (DENN domain containing 4A)
- DENND5A (DENN domain containing 5A)
- DENND2B (DENN domain containing 2B)

Set: dDENN
